GO term: mRNA cleavage stimulating factor complex
Species: Xenopus tropicalis
Database: Gene Ontology annotations
Description: A protein complex required for mRNA cleavage but not for poly(A) addition.
Identifier: GO:0005848
Parent terms: is a mRNA cleavage factor complex
Aspect: cellular component
Evidence codes: IBA biological aspect of ancestor; IEA electronic annotation

Genes annotated directly (1):
- cstf1 (cleavage stimulation factor, 3' pre-RNA, subunit 1): part of, IEA; IBA
